Set: MTCH1
Species: Homo sapiens
Database: Harmonizome dataset Pathway Commons Protein-Protein Interactions
Description: mitochondrial carrier 1. This gene encodes a member of the mitochondrial carrier family. The encoded protein is localized to the mitochondrion inner membrane and induces apoptosis independent of the proapoptotic proteins Bax and Bak. Pseudogenes on chromosomes 6 and 11 have been identified for this gene. Alternatively spliced transcript variants encoding multiple isoforms have been observed. [provided by RefSeq, Oct 2012] (NCBI Entrez Gene Database, 23787)
Link: http://www.ncbi.nlm.nih.gov/gene/23787
Set type: interacting protein
Association: protein-protein associations from low-throughput or high-throughput protein-protein interaction data
Measurement: association by data aggregation

Genes (52):
HSPA1B, LAMTOR3, C1orf116, MFN2, NMT1, PSEN1, SMAD2, OPA1, DHX8, CDKN2A, CSNK1D, SLC25A3, MTHFD2, SLC25A6, CCT6A, ITGB4, CAD, SMURF2, BUB3, DOCK9, FGFR1OP2, SKIL, SIK3, SMAD4, KLF5,
YY1, RIN1, DCAF7, UBC, EPB41L5, EWSR1, SLC25A5, SACK1G, DGKA, SDHA, WWP2, DNAJA2, ERBIN, PCID2, SNW1, ABCB7, ACOT8, SMAD3, HNRNPU, ZFYVE9, LEMD3, SKI, PSPC1, WRNIP1, CPSF7,
SQOR, U2AF2
